# regulation of lamellipodium assembly (GO:0010591)

Organism: Rattus norvegicus
Source: miEAA, GO Annotations indirect mature

microRNAs (1):
rno-miR-124-3p
